Organism: Rattus norvegicus
Source: TISSUES (Jensen lab), experiments channel; confidence from 1 to 5
Aspect: BrendaTissueOBO

Genes annotated directly: confidence 3, Array (161):
Anxa1 Rpl35 Gabarapl2 Ndufb8 Naca Rps5 Alox15 Aqp1 Tmsb4x Hba-a2 Eef1a1 S100a8 Pcna Rps16 Rps2 Cox8a Rpl24 Psap Rpl27 Stmn1 mt-Co2 Ybx3 Npm1 Bnip3l Prdx2
Canx Rpl15 Atp5f1b Cnbp Pf4 Rhd Mgst3 Rpl37l1 Gpx1 Rpl4 Pfn1 Rpl13a Rps23 Rpl8 Tspo Ccnd3 Cyba Ywhaz Rpl11 Rpl10a Uba52 Actb Cox6a1 Atp6v0c Psme1
Atp5f1e LOC687780-2 Rpl31 Rpsa Lcn2 Eef2 Cst3 Eif4h Ppp1cb Col1a1 Sub1 Np4 Rpl23 Ucp2 Cd82 Pgk1 Rpl18a Cox4i1 Btg1 Alas2 Rpl9 Rps4x Rsad2 Rps7 Hmgb2
Rpl7a-2 Cox5a Ca2 Psma2 Psmb4 Rpl13 Gclm Hba-a1 Rpl26 Arpc1b Hsp90b1 Tpm3 Cd24 Rps8 Rpl6-ps1 Ncoa4 mt-Nd4 Rpl29 Rps6 mt-Cytb Hmbs Rpl17-2 Rpl19 Rack1-2 mt-Co1
Dut Myl12a KACB_RAT Ywhah Hspe1 LOC100910336 Eno1 Tkt Rplp2 Rpl18 Ptma Rpl27a Rps3a Hspd1 Mcm6 Uqcrfs1 LOC102555453 Rps18 Gapdh Prg2 Mcpt8 Ctbp1 Rpl3 Rpl32 Rps3
Aldoa S100a9 Psmb5 Rpl36 Rpl23a B2m Cdc42 Ratnp-3b Atp5if1 Rps13 Lta4h Sparc Rps11 Rps15 Oaz2 Pgam1 Coro1a Cox5b Rpl5 Glul Slc4a1 Tf ENSRNOP00000040703 Oaz1 Mthfr
Rplp0 Ppial4d Hnrnpa2b1 mt-Nd2 Hsp90ab1 Rpl22 Rps25 Gnai2 Defa5 Hbb-b1 Gnas

Genes annotated directly: confidence 1, Array (1101):
A0A0G2JT44_RAT, Aagab, Abcb4, Abcb6, Abcc1, Abcd3, Abi2, Acaa2, Acadl, Acads, Acadvl, Acat2, Ache, Acp3, Acp5, Acsl4, Actc1, Acvr2b, Adam17, Adap1, Add3, Adgrl1, Adgrl2, Adipor2, Adk,
Adprh, Aebp1, Afp, Aftph, Agrn, Agt, Agtr1a, Agtr1b, Agxt, Ahnak, Aifm1, Aimp2, Ak2, Ak3, Akap1, Akap8, Akip1, Alas1, Alb, Alcam, Aldh7a1, Alg10, Ampd3, Anapc15, Anapc4,
Ank3, Ankfy1, Anp32a, Anxa3, Anxa5, Anxa6, Aopep, Ap1b1, Ap1s1, Ap2b1, Apc, Apob, Apoc3, App, Aqp3, Aqr, Arf3, Arfgap1, Arfgap2, Arfrp1, Arhgap1, Arhgap25, Arhgap30, Arih2, Arl1,
Arl3, Arl6ip4, Arl6ip6, Arpc4, Arpc5l, Arpp21, Arrdc1, Art2b, Asb1, Asl, Asnsd1, Ass1, Ate1, Atg16l1, Atic, Atosb, Atp13a1, Atp1a2, Atp1a3, Atp1b2, Atp2b2, Atp6ap1, Atp6v0a1, Atp6v1b2, Atp6v1c1,
Atrn, Aurkb, B4galnt1, B4galt6, Bacc1, Bad, Bag6, Bak1, Bcar1, Bckdha, Bckdhb, Bdh1, Bet1l, Bex3, Bgn, Bicd2, Bid, Bin1, Blvra, Bmyc, Boc, Bpifa2f, Brap, Btg3, Bub1b,
Bud13, Bud31, C17h5orf24, C19h19orf53, C1r, C4h2orf68, C5ar1, C7h22orf23, C9h2orf69, Ca4, Cabp1, Cacna1a, Cacna1c, Cacna1d, Cacnb2, Camk2d, Cand1, Cap1, Capn1, Capn2, Capza2, Casp2, Casp3, Cast, Cavin3,
Ccdc124, Ccnd1, Ccnd2, Ccng1, Ccnl1, Cd1d1, Cd36, Cd3g, Cd44, Cd52, Cd55, Cd72, Cdc123, Cdc20, Cdc42ep3, Cdc5l, Cdh22, Cdipt, Cdk13, Cdk16, Cdk17, Cdk5rap3, Cdo1, Cds1, Ceacam4,
Cebpb, Celf2, Celsr3, Cenpi, Cenpw, Cept1, Ces1c, Ces1d, Champ1, Chchd6, Chd2, Chka, Chkb, Chmp2a, Chn2, Chordc1, Chp1, Chst10, Ciao1, Cibar1, Ckb, Ckmt1, Clpb, Cltb, Clu,
Cma1, Cmc2, Cngb1, Cnksr2, Cnn3, Cnnm4, Cnot2, Cnpy2, Cnrip1, Cntn2, Col11a1, Col3a1, Col5a2, Comt, Copb1, Cops7a, Cops8, Coq3, Cox4i2, Cox6a2, Cox6c, Coxfa4l2, Cpa3, Cpe, Cplx1,
Cpsf3, Cpsf4, Cpsf7, Cpt1a, Crem, Crip2, Crlf2, Crot, Crp, Crygd, Csk, Csnk1a1, Csnk1d, Csnk2a1, Ctbs, Ctsc, Ctsk, Ctsl, Cuta, Cxxc5, Cyb5b, Cyfip2, Cyp1b1, Cyp27a1, Cyp4a1,
Cyth2, Dab2, Dapk3, Dbn1, Dbnl, Dcaf6, Dcakd, Dctn1, Ddost, Ddrgk1, Ddt, Ddx21, Ddx39a, Ddx50, Deaf1, Decr1, Dgat1, Dgka, Dgkg, Dgkz, Dhcr7, Dhx36, Dis3l2, Dlat, Dlg1,
Dlgap4, Dnaaf9, Dnaja3, Dnajb5, Dnajb9, Dnajc5, Dnm1l, Dnmt1, Dnpep, Dock8, Dpm2, Dpp3, Dpy19l1, Dtd1, Dus1l, Dusp1, Dusp6, Dync1h1, Dync1i2, Dync1li2, Dynlt1, Dyrk1a, Ece1, Ech1, Echs1,
Eci1, Edem3, Ednrb, Eed, Eef2k, Ehmt2, Eid1, Eif2ak2, Eif2ak3, Eif2b1, Eif2b2, Eif2b3, Eif2b4, Eif2b5, Eif2d, Eif2s1, Eif2s3, Eif4a2, Eif4e, Eif5b, Elavl4, Emd, Endod1, Enpp2, Ensa,
ENSRNOP00000051312, Ephx1, Ephx2, Epor, Ercc1, Ergic1, Ero1b, Errfi1, Etfdh, Ets1, Exoc2, Exoc3, Ezr, F10, F1LME6_RAT, F2r, Faah, Fabp5, Fabp6, Fam111a, Fam162a, Fam32a, Farsa, Fasn, Fbxo22,
Fbxo38, Fbxw5, Fcer1a, Fdft1, Fdx1, Fer, Fgfr2, Fhip2b, Fkbp3, Flnc, Fmc1, Fn3k, Fnta, Fntb, Fosl2, Foxk2, Frmd5, Fryl, Fuca1, Fut1, Fut2, Fyn, Gabbr1, Gabbr2, Gabrd,
Gabrg2, Gak, Gamt, Gas6, Gas7, Gata1, Gatm, Gclc, Gdi2, Gfap, Gfer, Gfm1, Ggt1, Ghr, Ghrh, Ginm1, Gip, Git1, Glg1, Glod4, Glp1r, Glra1, Gls, Gmpr, Gnao1,
Gne, Gng8, Gnpat, Gnptg, Gnrh1, Gns, Golgb1, Gon7, Gosr1, Got2, Gpalpp1, Gpam, Gpc3, Gpd2, Gpr15lg, Gpr161, Gps1, Grb10, Gria1, Gria2, Gria3, Gria4, Grin1, Grin2c, Grip2,
Grk2, Grk6, Grpel1, Gse1, Gsk3a, Gsk3b, Gsta1, Gstm3-2, Gtf2f2, Gtf3c1, Gucy1a1, Gucy1b1, Guk1, Gusb, Hax1, Hbg1, Hbp1, Hck, Hdac2, Heatr5a, Hgs, Hiat1-ps1, Hibadh, Higd1a, Higd2a,
Hikeshi, Hivep2, Hmgcl, Hmgcr, Hmgcs1, Hmox2, Hnf1a, Hnf4a, Homer1, Hpca, Hpgds, Hras, Hsd17b10, Hsd17b12, Hsd17b8, Hsd3b7, Hsf1, Hspa4, Hspa9, Hspb6, Htt, Huwe1, Hyou1, Icam1, Id3,
Idh1, Idi1, Ifitm3, Ifnar1, Ifrd1, Ift46, Igbp1, Igf1r, Igf2, Igfbp2, Igsf6, Il12b, Il13, Il18, Il1b, Il1r1, Il4r, Il6r, Imp3, Impa1, Inf2, Ing4, Ino80e, Inpp4a, Ins2,
Insig1, Ipo7, Irf3, Irf8, Itga2b, Itga7, Itgae, Itgb1, Itgb7, Itpr1, Itpr3, Ivd, Jag2, Jak2, Jtb, Jun, Junb, Jup, Kcna5, Kcnab2, Kcnc2, Kcnd3, Kcnh3, Kctd13, Kctd20,
Khdrbs1, Kiaa0040, Kifc1, Kifc3, Klc1, Klf4, Klf9, Klhdc3, Klhl22, Kpnb1, Kras, Krt4, Krtcap2, Kxd1, Lat, Lbr, Ldhb, Ldhc, Lemd2, Lep, Lgals1, Lgals3bp, Lgals9, Lhcgr, Lin7a,
Lmna, Lmnb1, LOC100360507, LOC103690022, Lox, Loxl1, Lrpap1, Lss, Ltbp1, Ly6c, Lyn, Lztr1, Madd, Maf, Mafk, Mag, Map1a, Map1b, Map2, Map2k5, Map3k12, Map6, Mapk1, Mapk12, Mapk6,
Mapk8ip1, Mapk8ip2, Mapk9, Mapkapk2, Mapre1, Mapt, Mcm7, Mcrs1, Mdm2, Me1, Mecr, Med13l, Mfge8, Mfsd12, Mgat1, Mgat2, Mgll, Mgst2, Mios, Mlst8, Mmrn1, Mms19, Mobp, Mphosph8, Mpv17l,
Mrpl11, Mrpl13, Mrpl23, Mrpl24, Mrpl38, Mrpl44, Mrpl45, Mrpl58, Mrps11, Mrps14, Mrps31, Mrps6, Mrto4, Msmo1, Msn, mt-Nd6, Mta1, Mtdh, Mtfr2, Mthfd1, Mtor, Mx2, Mxi1, Myadm, Mybbp1a,
Myc, Mycbp2, Mydgf, Myh3, Myh9, Mylk2, Naa15, Naa20, Nae1, Nalcn, Nap1l4, Nat1, Ncaph2, Ncbp2, Nckap1, Ndrg4, Ndufaf3, Ndufs1, Nectin1, Nedd4, Nefh, Nek7, Nek9, Nenf, Neurl3,
Nf1, Nfe2l2, Nfia, Nfib, Nfix, Nfkb1, Nfkbia, Nfyb, Nfyc, Nktr, Nmt1, Nolc1, Nos2, Nos3, Nphp1, Nppa, Nptx2, Nr1d1, Nr1h2, Nr2f6, Nr3c1-2, Nras, Nrbp1, Nrdc, Nrg1,
Nrgn, Nrp1, Nsg1, Ntf3, Nup153, Nup210, Nup50, Nup98, Nxf1, Ocln, Olfm1, Or10al7, Ormdl2, Ormdl3, P2rx2, P2ry12, P4ha1, Pacs1, Pafah1b2, Pam, Papola, Papss1, Parp2, Paxx, Pc,
Pcmtd1, Pcmtd2, Pcolce, Pcsk6, Pcsk7, Pctp, Pcyt2, Pdap1, Pdcl, Pde2a, Pde4a, Pde4b, Pdia4, Pdp1, Pdzd11, Pdzd4, Pea15, Pet100, Pex2, Pex6, Pfdn2, Pfkfb1, Pfkfb2, Pfkm, Pfkp,
Pggt1b, Pglyrp1, Pgrmc1, Phactr4, Phax, Phb1, Phf20, Phgdh, Phrf1, Pi4ka, Pi4kb, Pias3, Picalm, Pigf, Pin1, Pip4k2c, Pip4p1, Pisd, Pitpna, Pitpnb, Pja2, Pkia, Pkib, Pkn1, Pla1a,
Plaur, Plcg1, Plcg2, Pld1, Plec, Plekha1, Plekhm2, Plk1, Plk4, Plod3, Plp1, Plpp1, Plpp2, Plpp3, Plrg1, Pmepa1, Pmp22, Pmpca, Pnoc, Pnpo, Polb, Pold3, Polr3a, Polr3k, Por,
Ppard, Ppid, Ppil3, Ppp1r10, Ppp1r12a, Ppp1r15a, Ppp1r16b, Ppp1r21, Ppp1r9b, Ppp2cb, Ppp2r2b, Ppp3ca, Ppp3r1, Ppp5c, Ppp6c, Ppt1, Ppt2, Prim2, Prkab1, Prkaca, Prkacb, Prkar1a, Prkar1b, Prkcb, Prkce,
Prkcz, Prlr, Prmt1, Prmt7, Prpsap2, Prune2, Psma4, Psmb8, Psmc5, Psmd2, Pstpip1, Pten, Ptgir, Ptgs1, Pth1r, Ptk2, Ptk2b, Ptpmt1, Ptpn2, Ptpn23, Ptpn7, Ptpra, Ptpro, Ptprs, Ptprz1,
Pttg1ip, Pxn, Pygb, Pygm, Rab14, Rab3b, Rab4b, Rab5b, Rab6a, Rab7a, Rab8a, Rab8b, Rabac1, Rabep1, Rabggtb, Rad51ap1, Ralgapa1, Ralgds, Rara, Rassf2, Rb1, Rbck1, Rbm10, Rbp4, Rbpms,
Rcn2, Rcn3, Renbp, Rfx5, Rhno1, Rhob, Rhoxf5, Ric8a, Ripk3, Rnaseh2a, Rnf157, Rnf4, Rnh1, Rnpep, Rpa2, Rpl30, Rpl3l, Rpp21, Rprd2, Rraga, RT1-Ba, Ruvbl1, S100a1, S100g, Safb,
Sart1, Sart3, Scamp2, Scd, Scn1b, Scp2, Sdc4, Sdhaf2, Sds, Sec31a, Selenow-2, Sell, Sema6b, Serinc3, Serinc5, Serpine2, Serpinh1, Set, Sftpb, Sfxn3, Sh2b1, Sh2b3, Sh2d4a, Shc2, Sigmar1,
Sin3b, Sirpa, Sirt7, Skic8, Slc11a2, Slc12a2, Slc12a4, Slc1a3, Slc22a3, Slc25a1, Slc25a10, Slc25a14, Slc25a20, Slc2a1, Slc2a2, Slc2a4, Slc30a4, Slc34a1, Slc35b1, Slc37a4, Slc4a2, Slc4a7, Slc5a6, Slc6a17, Slc7a1,
Slc7a5, Slc8a1, Slfn2, Smad2, Smarcd2, Smc3, Smn1, Snap25, Snf8, Snn, Snx4, Socs7, Sod2, Sorbs2, Sort1, Sos1, Speg, Spint2, Spon1, Spp1, Sprr1a, Spta1, Sqstm1, Srd5a1, Srd5a3,
Srpk2, Srsf5, Ss18, Ssbp1, Ssrp1, St13, St3gal2, St3gal5, St6gal1, Stard3, Stat1, Stat2, Stat5a, Stip1, Stk24, Stk38, Stk39, Strn4, Stx12, Stx7, Stx8, Sult1a1, Sult2a1, Sumo1, Supt5h,
Svbp, Svil, Svop, Sycn, Syk, Syngr2, Synj1, Syp, Tagln, Tagln3, Tango2, Tars1, Tatdn2, Tbce, Tbk1, Tbp, Tcn2, Tent4a, Tesc, Tgfb1, Tgfb3, Tgfbr2, Tgfbr3, Tgm4, Thop1,
Thra, Timeless, Timm10b, Timm17a, Timm29, Timp1, Timp2, Tln1, Tmem126b, Tmem183a, Tmem214, Tmem47, Tmem59, Tmem69, Tnfrsf21, Tnfsf13, Tnrc6b, Tns1, Tns3, Top1, Tor1aip1, Tp53, Tpd52, Tpd52l2, Tpm2,
Tpp2, Tpst2, Trap1, Trappc1, Trappc10, Trappc6b, Trhr, Trim3, Trim63, Trim8, Tshr, Tspan3, Tst, Ttr, Tubb2b, Tubg1, Tubgcp4, Tufm, Tvp23b, Twf1, Txn2, Txnip, Txnrd2, Tyms, Tyro3,
Ubac2, Ube2g1, Ube2g2, Ube2j2, Ubr1, Ubr5, Ubtf, Uck2, Ufsp2, Ugdh, Ugt1a1, Ugt2b, Uox, Uqcc4, Uso1, Usp37, Vat1, Vcf1, Vdac1, Vegfa, Vegfb, Vhl, Vmp1, Vps26a, Vps33a,
Vps33b, Vps45, Vps4a, Vsir, Washc3, Wbp11-2, Wdr74, Wsb2, Xdh, Xpnpep1, Xpo7, Xrn2, Xtbd1, Yif1a, Ylpm1, Ythdc1, Ywhag, Zc3h4, Zfp280d, Zfp36, Zfp622, Zftraf1, Zmym3, Zmym4, Znrf1,
Zranb2

Genes annotated directly: confidence 2, Array (543):
Atp5po, Prkcd, Fcgr2a, Gyg1, Eif5, Idh2, Ilkap, Capg, Slc3a2, Ctss, Lum, Coxfa4, Snrpb, Ctdsp1, Hp, Ptbp1, Pnlip, Pygl, Fis1, Arf5, Snrpd3, Hadhb, mt-Nd5, Cited2, Adh4,
Gnb1, Cbfb, Cltc, Ptbp3, Mtarc2, Srsf2, Pdha1, Cox7a2l, Pnrc2, Zfand6, Ndufa6, Lims1, Arf4, Unc119, Cd47, Sord, Eif3m, Lrrc59, Gde1, Atp1b3, Akr1a1, Atp2a3, Parp1, Ssb, Psmc1,
Tubb5, mt-Nd1, Erp29, Nucleolin, Psat1, Eif4e2, Map4k1, Ppib, Hnrnpa1, Prdx1, Dnajb1, Ppox, Nudc, Arf6, Hnrnpu, Tecr, Marchf8, Creg1, Mif, Fen1, Acly, Mmadhc, Ywhaq, Gipc1, Urod,
Atp6v1a, Ppp2ca, Ndufa5, Plek, Ppp1ca, Col1a2, Psmc3, Atp1b1, Thy1, Nup88, Lypd8l1, Id2, Prr13, Rab10, Park7, Brcc3, Smarcb1, Mdh2, Azin1, Rbbp7, Ptpn6, Srsf11, G3bp2, Morf4l2, Cnp,
Rab11b, Mapk14, Hagh, Map2k1, Cabin1, Dkc1, Mgst1, Sod1, Snd1, Ndufb5, Psmd1, Prim1, Eif3d, Calm1, Ube2a, Stx5, Mprip, Ssr4, Polr2f, Serp1, Tmbim6, Tpm4, Nme2, Spr, Pttg1,
Sdcbp, Pkm, Minpp1, Add1, Ralbp1, Acot7, Sec62, Mt2, Cript, Ndufb2, Use1, Fkbp4, Slc25a3, Marcks, Hdlbp, Litaf, Furin, Ppp1cc, Ndufb3, Pdhb, Hmgb1-2, Rheb, Calr, Raf1, Cstb,
Gng10, Sec11a, Ptpn1, Cdk1, Odc1, Fdps, Prpsap1, Gadd45a, Psmc2, Rpn1, Ppp2r2a, Ppif, Grn, Rhag, Prkar2b, Ccnb1, Ralb, LOC100911361, Dnaja2, Suclg1, Tmed10, Hprt1, Nsfl1c, Ube2b, Epb41,
Rtcb, S100a4, Ndufs4, Ddx3x, Pebp1, Nedd8, Dnaja1, Apex1, Grb2, Atp2a2, Padi4, Nup62, Pex14, Cdk4, Emb, Cyb5a, Eif4ebp1, Ppa2, Gstp1, Ap2s1, Mtch2, Tfrc, RT1-Da, Copz1, Kars1,
Csde1, Abracl, Alpl, Ppm1b, Ndufa3, Aldh2, Glud1, Map2k2, Mmp9, Atp5mc2, Nnt, Cd63, Pdlim1, Irf1, Ppm1a, Ctse, Psma3, Gpx4, Lamp1, Pnrc1, Arrb2, Irf7, Cd79b, Copb2, Ndufs7,
Psmb3, Atp5f1a, Rnf130, Atp5mc1, Man2b1, Eftud2, Atp5pf, Pdia6, Dnaja4, Mat2a, Anapc5, Dad1, Acsl1, Cyp51, Akap12, Pmpcb, Cyb5r3, Gch1, Ctsh, Psmd4, Akr1b1, Psma7, Sem1, Cfd, C1qb,
Slc25a4, Ggh, Dlst, Lamp2, Slc2a5, Slbp, Tsc22d1, Nme1, Taldo1, Grina, Slc16a1, S100a10, Idh3g, Ppp2r5a, P4hb, Tuba4a, Ap2a2, Apeh, Tomm20, Gnl3, Arl4a, Cdc34, Hnrnpd, Tmed2, Maea,
Psmb6, Igf1, Fabp4, Amfr, Ywhae, Cox7b, Drd3, Rpn2, Mpc1, Taf10, Kiaa0930, Pafah1b1, Celf1, Fcgrt, Ndufv2, Cd81, Bsg, Rgs19, Bdnf, Mmp13, Ndufs8, Pomp, Ndufc1, Calu, Vim,
Tcp11l2, Elob, Tnk2, Prdx3, Ndufb6, RT1-S3, H2ax, Cycs-ps9, Cd37, Flot2, Amd1, Mtfr1, Aph1a, Oat, Eif4g2, Eef1g, Tubb4b, Ndufc2, Ccne1, Uqcc2, Qdpr, Vps29, Acat1, Hsph1, Mmp8,
Npy, G6pd, Samd1, Mdh1, Csnk2b, Sdha, Sec61b, Adissp, Rgs18, Sfxn1, Dapk2, Tcf3, Myl9, Ccndbp1, Smc4, Clta, Ppdpf, Egr1, Snap23, Fkbp1a, Prdx6, Sirt2, Hsd17b4, Cat, Ywhab,
Sh3kbp1, Aif1, Hmga1, Rchy1, Capza1, Flot1, Polr1d, Ctsb, Nup58, Cdc25b, Plekho1, Tra2b, Cdc37, Ndufb11, Serbp1, Ssr3, Hspa5, Pdcd10, Auh, Cnppd1, Uqcrc2, Tspan8, Vcp, Nap1l1, Akr7a2,
Gsta4, Psmb1, Blmh, Gstm1, Arf1, Cd74, Hnrnpf, Ctsd, Napa, Mrfap1, Ndufb9, Gabarap, Txnl1, Dnm2, Asf1b, Btg2, Bglap, Ldha, Aplp2, Hist1h2af, Eloc, Rap1b, Ddx39b, Alox5ap, Pla2g2a,
Hmox1, Nucb1, Tomm6, Atp5pd, Gsto1, Cyc1, Itm2b, Lipa, Ppp2r1a, Atp6v1d, Mpst, Snrnp70, Rab11a, Dbi, Ahcy, Lgals3, Hk1, Atp5f1d, Mapkapk3, Ciao2b, Nudt4, Myl12b, Rfc4, Cd53, C3,
Cxcr4, Mrpl3, Hnrnpk, Dynlrb1, Ap2m1, Cfp, Lypla1, Chmp1a, Srgn, Ddx46, Nptn, Dcn, Tmsb10, Nxt1, Macroh2a1, Dhx9, Usf1, Ubxn1, Fn1, Map1lc3a, Psmb2, Tex261, Ndufa8, Fkbp2, Becn1,
Churc1, Rhoa, Phb2, Atp1a1, Stmp1, Etfa, Psme2, Akt1, Ubqln1, Igll1, Cd59b, Zfp706, Cd9, Edf1, Gnb2, Slc25a5, Tle5, Dhfr, Txnrd1, Mapk3, Vamp3, Msh2, Prnp, Psmd11, Elovl5,
Bcl2l1, Aprt, Top2a, Ptp4a2, Rgcc, Ybx1-ps3, Cmtm6, Sri, Apoe, Hadha, Pigr, Psmb9, Psma5, Sfpq, Ndufb10, Rad23a, Micos13, Map1lc3b, Tprg1l, Dars1, Rps27l, Eif3b, Ptms, Tpm1, Dpf1,
Psmc4, Alad, Cd48, Polr2g, Ube2i, Rab28, Psma6, Casp1, Cxcl14, Zfp36l1, Psma1, Psmd13, Mcpt1l1, C1qbp, Mcm5, Ptprc, Anxa2, Rpl14, Vcam1, Smc1a, Ndufa9, Slc25a11, Pdia3, Tmpo, Rpa3,
Pcmt1, Tuba1a, Rnase3, Lpl, Scarb1, Bloc1s2, Clns1a, Csrp1, Taf6, H2az1, Matr3, Atp6v1f, Acsl5, Mogs, Ptov1, Rac1, Cct3, Cr1l

Genes annotated directly: confidence 0, Array (1137):
Vipr1, Homer2, Slc22a7, Cblif, Grin2a, Fga, Fgb, Wdfy1, Kcnk1, Prl8a7, Cyp17a1, Adar, Sgk1, B3galt5, Chrm5, Pak3, Pax4, Rala, Klk1, Cp, Kcnc3, Nexn, Plaa, Pacsin2, Man2c1,
Rabif, Kcna2, Nr3c2, Slc14a2, Clec4f, Dlg4, Wasl, Pip5k1c, Acadm, Prl8a4, Gk, Amelx, Ube2q2, Gfi1, Helz, Adcyap1r1, Lrch4, Fmo1, Rgs12, Mllt10, Zfp580, Ranbp3, Dpp4, Cntn4, Ccr1,
Kcnj14, Muc2, Kalrn, Scaf8, Armc6, Nup107, Pcsk2, Gpc2, Slx9, Id1, Ptgs2, Exoc7, Dpysl2, Serpini2, Fxyd2, Hk2, Mplkip, Cyp2e1, Rps6kb1, Arl2, Cpt2, Rev1, Paip1, Dnase1, Calml4,
Cx3cl1, Phkg1, Agtr2, Ints13, Nqo1, Cd5, Jak3, Oxnad1, Maz, Hs6st1, Ggcx, Hif1a, Ninj1, Ibsp, Cps1, Asah1, Lyve1, Prl, Klf10, Hipk3, Exoc6, Notch1, Tcf12, Abcc8, Fance,
B4galt1, Cyp4f4, Sh3gl2, Akr1d1, Orm1, Fmod, Slc13a2, P22k15, Hes1, Chdh, Cyp2d4, Hpd, Tmem120a, Ctxn1, Lrwd1, Gabra3, Fgfbp3, Zc3hc1, Camk4, Cyp7a1, Cebpd, Slc28a2, Rfc1, Foxa3, Rab4a,
Rasl11b, M0RCC9_RAT, Sptan1, Tcea2, Sult1c3, Cyp26b1, Kat5, Scgb1d2, Insrr, Slc23a3, Camkv, Pik3r1, Sack1f, Fkbp1b, Zfp775, Tpbpa, Maoa, Pgr, Kcnh7, Aqp9, Spop, Oprk1, Acvr2a, Plcb4, Nup54,
Cs, Degs2, Pdyn, Pip, Pnn, Rhoc, Mllt3, Htr4, Ddah1, Tmod2, Vamp5, Ddr2, Cspp1, Slc25a30, Ccl2, Csap1, Lck, Oprm1, Med4, Stk25, Cyp2c6, Gpr176, F1LVL9_RAT, Nos1, Tmod1,
Syn1, Slc22a1, Pola2, Milr1, Serping1, Pdp2, Ptn, Clcnka, Pllp, Rock2, Ocm, Ret, Amigo1, Padi2, Stmn4, Tnfrsf1a, Med1, Hal, Gzmbl2, Acot2, Ndn, Coro7-2, Dpyd, Mtpn, Kcnj3,
Slfn5, Tgoln2, Slc41a3, Prodh2, Cnga3, Pdk2, Fez2, IGHG1_RAT, Trappc3, Pon1, Rasl11a, Bcl2l11, Cst8, Lxn, Slc16a7, Ptpre, Gsr, P2rx6, Cadps, Lta, Ogt, Bbip1, Med6, Abat, Kitlg,
P2rx1, Ugt8, Fxyd1, Rab33b, Pak1, Zfp426, Dlg2, Pcm1, Si, Scg5, Myo1e, Slc13a3, Gbp2, Tle4, Olr1, Slc1a1, Nsf, Ptpn11, Ina, Pln, Anapc16, Col2a1, Myo1b, Wdr31, Nrg2,
Pnck, RT1-M3-1, Gabra2, Shank2, Gpt, Entpd2, Igfbp3, Urgcp, Emc8, Myl7, Tlr4, Clip2, Dspp, Slc14a1, Cenatac, Map2k6, Myh7, Egln3, Ptgfr, Tnnt2, Ackr5, Tfpi, Fra10ac1, Septin8, Tef,
Zmat3, Slc1a6, Mbtps2, Serpinb9, Asmt, Cdh17, Npr1, Arl10, Ptpn3, Fabp7, Mal, Galnt6, Slco1a2, Hgf, Lrfn4, Dock9, Smim12, Pik3r2, Aldh3a2, C8h15orf61, Kcnj16, Csdc2, Tmem101, Wdfy3, Eva1a,
Sik2, Leo1, Gjb5, Htr2a, Tmt1b, Stxbp5, Man2a1, Scly, Ugcg, Atp2c1, Il33, Maco1, Atf2, Erbb3, Zcchc8, Kcnh2, Cryab, Bpifa2, Mkrn2, Mrpl40, Tlcd5, Vps39, Fos, M0RC23_RAT, Myl1,
Fbxo21, Cyp2c13, Nell1, Scamp1, Ly86, Crppa, Aadat, Cldn7, Lamb2, Il1a, Pim3, Ppp1r1a, Trappc14, Sst, Dpep1, Rgs4, Anpep, Ptger3, Zfp423, Aldoc, Ap3m2, Dpys, Limk2, Ier3, Got1,
Psme4, Scgb1d4, Kcnn2, Snap29, Mgp, Tep1, Ap4s1, Slc25a26, Cryba1, Rabep2, Clcn5, Zfp326, Acsm3, Kcnmb1, Slco2a1, Aggf1, Lbh, Ahsg, Rom1, Hyal2, Slc15a4, Crk, Sox13, Thbd, Kcnj15,
Nr4a1, Fgr, Fgf9, Bend3, Kyat1, Camk1, Zfp106, Rragb, Igfals, Scg2, Cnksr3, Dzip3, Vom2r53, Mtr, Atp2b1, Ppp1r2, Capn8, LOC100909593, Gabrb2, Cyp1a1, A2m, LOC102546572, Ankib1, Abcc9, Dlc1,
Synpo, Pdpk1, Cpq, Arr3, Nubpl, Sp4, Hint1, Cyp2g1, Chrnb4, Map4k4, Fam216a, Opcml, Calb1, Aktip, Fcgr2b, Tac3, Gtf2b, Mt3, Nup155, Thrsp, Csad, Hand2, Arhgef7, Slc1a2, Bst1,
Ide, Csnk1g2, Pde6d, Klrb1a, Met, Fstl1, Igf2r, Gabra4, Cdk18, Calca, Kcnma1, Shank1, Nln, Rpap2, Mbp, Oxr1, Mybph, Cnga1, Vom2r75, Tac1, Stx1a, Bmp3, Chrm2, Cpz, Tbxas1,
Azgp1, Kif2c, Pde1b, Purb, Dedd, Pde7a, Dnase1l3, Dmac2, Acsl6, Wdpcp, Cluh, Myh11, Eaf1, Bmp2, Scaf1, Septin1, Ryk, Prdm2, Ykt6, Zfp148, Mark3, Cyp2b3, Glra3, Map3k3, Syn2,
Clba1, Tcf4, Casp6, Ccl11, C8b, Nr4a3, Gm2a, Ampd1, Exosc9, Man1a1, Ctps2, Rock1, Ldb3, Chd6, Ulk2, Kbtbd12, Adgrl3, Inhba, Rad18, Nos1ap, Cyp4a8, Tulp1, Fshr, Cd38, Aldh1l1,
Sncb, Atp2b4, Nthl1, Igfbp5, Chrm1, Cox8b, Gal, Asic1, Slc9a1, L1cam, Pik3cd, Dusp5, Mtmr10, Scaf4, Rabggta, Ankrd24, Cckar, P2rx3, Atp4a, Kcnj1, R3hcc1, Apbb1, Atp2b3, Apol3l1, Cacna1s,
Efna1, Kcnc1, Bok, Vcan, Gpc1, Atrx-2, Araf, Kcnq3, Asns, Tjp1, Diablo, Apba3, Ptgds, Tjp2, Kcnj4, Fbp2, Vav2, Nog, Clk3, Phldb1, Slc9a2, Ctnnd2, Nptx1, Slc15a1, Syt11,
Acsl3, Rasgrp1, Rgn, Syt4, Tmsb15b2, Fgf2, Pros1, Plcb3, Cyp24a1, Psen2, Pdgfra, Rilpl2, Slc6a3, Hspa13, Arnt2, Pdgfa, Irgq, Rnmt, Ptprm, Msx2, Or4c52, S100b, Bmp6, Nr0b2, Zup1,
Cgref1, Cpa2, Mycn, Rxrg, Neo1, Lrp3, Gucy1b2, Il1r2, Camkk1, Gabre, Myog, Gosr2, Slc6a5, Cspg5, Gja5, Stambp, Cgm4, Lrp2, Samd4b, Adarb1, Mfng, M0R6H0_RAT, Pfkfb4, Rgs8, Gnaz,
Slc27a2, Ncam1, Ugt2b35, Ak1, Slc17a1, Hpcal1, Sh3gl1, Crhr1, Wt1, Htr2c, Ppp1r9a, Plscr3, Gchfr, Cyp1a2, Scfd2, Kctd15, Scn4a, C7h8orf33, Serpina1, Gcnt1, Gstt2, Evi5, Txnl4b, Ppig, Kit,
LOC103689933, Tmigd3, Cby1, Arf2, Klhl41, Ifitm10, Vamp2, Syt5, Dennd3, Stxbp2, Vgf, Tmem71, Prrg1, Cntfr, Foxn3, Scfd1, Htr7, Tom1l2, Ddit3, Ambp, Selp, Rgs14, Utrn, Zfp111, Tcf21,
Smad4, Mras, Enpp3, Apmap, Lcp2, Per2, Mmp11, Cpsf2, Esm1, Prps2, Hsd3b5, Sv2a, Wiz, Hspb1, Ccdc88c, Cdc42bpa, Grik2, Sgk2, Vars1, Sqle, Lipc, Ptgfrn, Camk2b, Otc, Ahr,
Slc6a2, Xrcc5, G0s2, Stx4, Scn3a, Foxn1, Cd247, Guca2b, Rab12, Acox1, Grpca, Crhbp, Hook1, Olr59, Pola1, Prkd3, Slc6a9, Abcc6, Tbc1d2b, Itpka, Pcp4, Egr4, Gna12, Tns2, Arhgef4,
Abhd14b, Cth, Il3, Tnfrsf1b, C4bpb, Cdh8, Mlh1, Hfe, Lenep, Rbmx, Mme, Slc30a2, Pdcd2, Cd86, Zfp180, Septin4, Il15, Syt3, Reep2, Hbe2, Nme6, Hnrnpm, Chn1, Dlgap5, Chrna4,
Ppp3cb, Nop58, Fdxr, Bmal1, Cbfa2t2, Cdk2, Sdc1, Phaf1, RT1-N3, Wipf3, Adra2a, Rassf5, Tmem205, Sys1, Zbtb38, Asgr1, Pfkfb3, Ube2h, F1LW26_RAT, Col8a1, Slc19a1, Ptprn, Tmem53, Jak1, Sptlc1,
Irs2, Wee1, Prkaa2, Hbe1, Palm2akap2, Egfr, Hmg20b, Atp9a, Bpnt1, Nlrp6, Tardbp, Dbp, S1pr1, Limk1, Capn3, Slk, Akap11, St6galnac3, Gfra2, Afdn, Nr2f1, Gad2, Lin7c, Mtrf1l, Mvp,
Isl1, Usp19, Atxn3, Tg, Sstr4, Vamp1, Ppat, Sycp3, Cyp4f6, Dlgap1, Zhx2, Myrf, Dclk1, Tnc, Ppp2r2c, Lysmd4, Nkapd1, Il6st, Mvk, Csn3, Nat2, Hmgxb4, Fgfr1op2, Pgap2, Cep104,
Hmgcs2, Acap1, Adcy6, Pdpn, Smad1, Pias2, Ghsr, Arc, Ctrc, Magt1, Osbpl2, Brca1, Trib3, Spp2, Cntnap1, Nme4, Plcb1, Scgb2a1, Ccnc, Il10, Rbl2, Gabra5, Prm3, Bcl2, Rab13,
Eno2, Kcna4, Ms4a2, Krt18, Rims1, Nipsnap2, Dcaf11, Xylt2, Ngfr, Tacr3, Gnb5, Sptbn2, Inpp5d, Adrb2, Pla2g5, Cars2, Slc27a1, Chrna7, Cgrrf1, Kcne1, Serpinb3a, Rfk, Rsph1, Acy1, Zdhhc5,
Ptgr3, Plcl1, Mxd4, Phf12, Rapgef4, Ccdc117, Adcy2, Isoc2b, Cep78, Tap2, Cmss1, Semg1, Prpmp5, Cacna1b, Slit1, Qpct, Nol3, Arsb, Slc12a1, Fhip2a, Uchl1, Unc50, Tpo, Fbxo30, Wfdc1,
Fgfr1, Cdkn1a, Scn8a, Mgmt, Cpt1b, Lhb, Ccl20, Myl11, Lrrc8a, Kcnab1, Gnmt, Mrpl50, Ap3m1, Arl11, Sardh, Pex11a, Krt10, Rab3ip, Erbb4, Cyp2c11, Gng7, Col4a5, Tbc1d23, Cerkl, Gjb2,
Gls2, Phf3, Tbxa2r, Rab27a, Grm2, Rab11fip5, Nipbl, Ube2e3, Trh, Metrnl, Gabra1, Supv3l1, Il1rap, Megf6, Grm1, Galt, Arl5a, Esrra, Aldh1a7, Igfbp6, Pfkl, Ola1, Pitx2, Fas, Myt1l,
Cdc42bpb, Reg1a, Gstm2, Akt2, Slc16a3, Rab3c, Npepps, Alpi, ENSRNOP00000012684, Chgb, Kcnj6, Akr7a3, Slc6a4, Rab38, Zswim8, Akr1c14, Pank2, Avpr2, Ccdc141, Tnni3, Serpind1, Hps3, Fbxo2, Arf3-2, Ndrg3,
Slc24a2, Padi3, Wrap73, Ppip5k2, Ifngr1, Vwf, Asic2, Col26a1, Gramd4, Dhrs7b, Ptpn21, Slc20a2, Hdhd2, Gdi1, Cdk5, Begain, Rph3a, Actn4, Dpp6, Scn9a, Efemp1, Kcnk3, Actr2, Stxbp1, Runx1,
Mep1a, Ndrg2, Bet1, Slc41a2, Smcp, Cyp2c23, Pbsn, Dnm1, Atp12a, Dgcr6, Slc7a3, Gstk1, Kif3c, Tsc2, Sgta, Neurod1, Teddm1a, Pcsk5, Nf2, Unc5b, Ppp2r3a, Evl, Max, Tcta, Dnph1,
Cav3, Cdh2, Npr3, Fgg, Sele, Arnt, Adam10, Ncs1, B3glct, Taf9b, Kcnj11, Ift25, Cit, Fah, Hip1, Cd200, Akr1c3l1, Scarb2, Defb1, Rnf112, Aldob, Pxmp2, Penk, Grik4, Folh1,
Laptm4a, Dgkh, Slc10a2, A0A0G2K8X5_RAT, Lman1, Fam135a, Col10a1, Chga, Kcna1, Trpc1, Sts, Iqgap2, Glmn, Avp, Smarca4, Tnr, Psip1, Casz1, Rtn1, Pelo, Vezf1, Cptp, Cipc, Psmd10, Iqsec1,
Hpcal4, Plin2, Zeb1, Prkch, Ucp3, Jag1, Klk1c12, Cbx5, Nppc, Hnmt, Slc29a1, Gss, Grm7, Pzp2, Kcnj13, Adcyap1, Nr1d2, Pts, Plaat3, Nfasc, Npr2, Mbl1, Zfp692, Manea, Yipf3,
Vom1r97, Pld2, Kdm3a, F1M7Z6_RAT, Rida, Rph3al, Htr3a, Csf1r, Lig4, Cpg1, Kdr, Il6, Tdp1, Ctla4, Aatk, Pcbp4, Bmp7, Hacd3, Slc6a12, Bcl2l2, Aco1, Spam1, Sdc3, Creb1, Pde4d,
Grin3a, Clcn3, Pigl, Vav1, Syngr1, Tmem255b, Paqr3, Csrp2, Chrm4, Oas1a, Acvr1c, Lepr, Nr4a2, Slc35a1, Rasa2, Sipa1l1, C1qc, Gsta3, Skic2, Ivl, Serpinb2, Hoga1, Gnrhr, Nrxn2, Hsd11b1,
Cckbr, Mims1, Il4, Slc6a7, Pdlim5, Fggy, Chrm3, Gaa, Grifin, Prss8, Myl2, Cd14

Term: bone marrow
The soft, fatty, vascular tissue that fills most bone cavities and is the source of red blood cells and many white blood cells.
Identifier: BTO:0000141
Parent terms: part of skeletal system
